Relations of Homo sapiens NAA15 in curated interaction databases, through Pathway Commons

NAA15 interacts with AGRN (BioGRID) [PMID 29872149]; AHR (BioGRID) [PMID 33961781]; AIMP2 (BioGRID) [PMID 35546148]; ALPK2 (BioGRID) [PMID 33961781]; ARHGAP24 (BioGRID) [PMID 36168627]; ARRB1 (BioGRID) [PMID 33961781]; ARRB2 (IntAct/BioGRID) [PMID 28514442, 33961781]; BAP1 (BioGRID) [PMID 35446349]; BMP2K (IntAct) [PMID 35452674]; BRCA1 (BioGRID) [PMID 26831064]; BTF3 (BioGRID) [PMID 33961781]; CALR (BioGRID) [PMID 35831314]; CAND2 (BioGRID) [PMID 26344197]; CAPZA1 (BioGRID) [PMID 35831314]; CCNF (BioGRID) [PMID 36114006]; CDC42 (BioGRID) [PMID 31478661]; CEP97 (IntAct/BioGRID) [PMID 26638075]; CFTR (IntAct) [PMID 36012204]; CMAS (BioGRID) [PMID 26344197]; CNTRL (IntAct/BioGRID) [PMID 26638075]; COPB1 (BioGRID) [PMID 35831314]; CREM (BioGRID) [PMID 35227662]; CSNK2A1 (BioGRID) [PMID 30855574]; CTNNB1 (BioGRID) [PMID 35831314]; CYP1A1 (IntAct/BioGRID) [PMID 26186194, 28514442].
NAA15 interacts with DCTN1 (IntAct/BioGRID) [PMID 26638075]; DDI2 (BioGRID) [PMID 22863883]; DHX9 (BioGRID) [PMID 26344197]; DLST (BioGRID) [PMID 35831314]; DNAJB6 (BioGRID) [PMID 33961781]; DNAJC2 (BioGRID) [PMID 33957083]; DRG1 (BioGRID) [PMID 26344197]; DUSP28 (BioGRID) [PMID 28675297]; EEF1A1 (IntAct) [PMID 15496142]; EFTUD2 (BioGRID) [PMID 28515276]; EIF5A (BioGRID) [PMID 35831314]; EMC4 (BioGRID) [PMID 27342126]; EP300 (BioGRID) [PMID 33742100]; EZH2 (BioGRID) [PMID 36517590]; FAM114A2 (BioGRID) [PMID 35831314]; FBL (BioGRID) [PMID 26344197]; FGB (IntAct/BioGRID) [PMID 28514442, 33961781]; FGF9 (IntAct/BioGRID) [PMID 28514442]; FN1 (IntAct/BioGRID) [PMID 19738201]; GPHN (BioGRID) [PMID 33961781]; GTF2E2 (IntAct/BioGRID) [PMID 28514442, 33961781]; HAPSTR1 (BioGRID) [PMID 35776542]; HLA-B (IntAct) [PMID 17353931]; HNF4A (BIND) [PMID 14988562]; HNRNPR (BioGRID) [PMID 26344197].
NAA15 interacts with HOXD13 (BioGRID) [PMID 33961781]; HSPA1A (BioGRID) [PMID 32687490]; HSPA1B (BioGRID) [PMID 32687490]; HSPA7 (BioGRID) [PMID 32687490]; HSPA8 (BioGRID) [PMID 32687490]; HYPK (IntAct/BioGRID) [PMID 22863883, 22939629, 23272104, 24981860, 26344197, 28514442 and 2 more]; IKBKE (IntAct) [PMID 17353931]; INTS13 (BioGRID) [PMID 22939629]; ITGA4 (BioGRID) [PMID 22623428]; KBTBD4 (BioGRID) [PMID 33417871]; KCNJ2 (IntAct) [PMID 32541000]; LIPA (BioGRID) [PMID 35831314]; LMBR1L (BioGRID) [PMID 31073040]; LRRK2 (IntAct) [PMID 31046837]; MAPT (IntAct) [PMID 35063084]; MATR3 (BioGRID) [PMID 22939629]; MBD5 (BioGRID) [PMID 26186194]; MCC (IntAct) [PMID 17353931]; MFN2 (BioGRID) [PMID 32877691]; MRPL42 (BioGRID) [PMID 33961781]; MRPS11 (IntAct/BioGRID) [PMID 28514442]; MTA2 (BioGRID) [PMID 35831314]; MYC (BioGRID) [PMID 29467282]; NAA10 (IntAct/BioGRID) [PMID 15496142, 22863883, 22939629, 24981860, 26344197, 28514442 and 2 more]; NAA11 (IntAct/BioGRID) [PMID 16638120, 33961781].
NAA15 interacts with NAA16 (IntAct/BioGRID) [PMID 24981860, 28514442, 33961781, 35831314]; NAA20 (BioGRID) [PMID 26344197]; NAA40 (BioGRID) [PMID 33916271]; NAA50 (IntAct/BioGRID) [PMID 16507339, 28514442, 33961781]; NAE1 (BioGRID) [PMID 35831314]; NTRK1 (BioGRID) [PMID 25921289]; NUMA1 (BioGRID) [PMID 35831314]; PARP1 (BioGRID) [PMID 35831314]; PDHA1 (BioGRID) [PMID 35831314]; PDIA4 (BioGRID) [PMID 35831314]; PLEKHA4 (BioGRID) [PMID 31091453]; POC5 (IntAct/BioGRID) [PMID 26638075]; POLR1G (BioGRID) [PMID 35831314]; PRKDC (BioGRID) [PMID 35831314]; PRKN (BioGRID) [PMID 35256949, 35509820]; PSMB6 (BioGRID) [PMID 35831314]; PSMB7 (BioGRID) [PMID 35831314]; PSMC3 (BioGRID) [PMID 26344197]; PSMD12 (BioGRID) [PMID 26344197]; PSMD3 (BioGRID) [PMID 26344197]; PYCARD (IntAct/BioGRID) [PMID 24407287]; RAD21 (BioGRID) [PMID 22145905]; RBM14 (BioGRID) [PMID 35831314]; RBP4 (BioGRID) [PMID 33961781]; RBPJ (BioGRID) [PMID 36129980].
NAA15 interacts with RELA (BioGRID) [PMID 35831314]; RNF126 (BioGRID) [PMID 26508657]; ROCK1 (BioGRID) [PMID 35831314]; RPA1 (BioGRID) [PMID 35831314]; RPA2 (BioGRID) [PMID 35831314]; RPL31 (IntAct) [PMID 15496142]; RPL35 (IntAct) [PMID 15496142]; RPL35A (BioGRID) [PMID 33961781]; RPLP1 (IntAct) [PMID 15496142]; RPLP2 (IntAct) [PMID 15496142]; RPS15 (IntAct) [PMID 15496142]; RPS20 (BioGRID) [PMID 35831314]; RPS7 (IntAct) [PMID 15496142]; SEC24B (BioGRID) [PMID 35831314]; SIRT7 (BioGRID) [PMID 22586326]; SMAD2 (BioGRID) [PMID 35831314]; SMAD3 (BioGRID) [PMID 35831314]; SMS (BioGRID) [PMID 35831314]; SNF8 (BioGRID) [PMID 35831314]; SNRNP27 (IntAct/BioGRID) [PMID 28514442, 33961781]; SREK1 (BioGRID) [PMID 35831314]; SRPRA (IntAct/BioGRID) [PMID 26496610]; STAT1 (BioGRID) [PMID 22863883]; STIL (IntAct/BioGRID) [PMID 26638075]; STIP1 (BioGRID) [PMID 33239621].
NAA15 interacts with STRIP1 (BioGRID) [PMID 33961781]; SUB1 (BioGRID) [PMID 35831314]; SYT2 (BioGRID) [PMID 33961781]; SYT6 (BioGRID) [PMID 33961781]; TIPARP (BioGRID) [PMID 35439318]; TNIK (IntAct) [PMID 17353931]; TRAFD1 (IntAct/BioGRID) [PMID 28514442, 33961781]; TRIM67 (BioGRID) [PMID 36215168]; TSNAX (BioGRID) [PMID 22863883]; UBA3 (BioGRID) [PMID 35831314]; UBA5 (BioGRID) [PMID 20562859]; UBA6 (BioGRID) [PMID 35831314]; UBD (BioGRID) [PMID 33961781]; UBR7 (BioGRID) [PMID 35831314]; USP47 (IntAct/BioGRID) [PMID 28514442]; VCAM1 (IntAct/BioGRID) [PMID 19738201, 22623428]; VPS26A (BioGRID) [PMID 22863883]; WDR5 (BioGRID) [PMID 33022573]; WIF1 (BioGRID) [PMID 33961781]; XRCC5 (IntAct/BioGRID) [PMID 12145306, 26496610, 35831314]; XRCC6 (BioGRID) [PMID 12145306, 35831314]; YARS1 (BioGRID) [PMID 26344197]; YWHAG (IntAct/BioGRID) [PMID 36931259]; ZDHHC5 (IntAct) [PMID 31402609]; ZNF746 (BioGRID) [PMID 25315684].
NAA15 interacts with ZRANB1 (BioGRID) [PMID 35944360].
NAA15 is in a complex with NAA10 (IntAct) [PMID 14681455, 15496142, 30054468]; NAA11 (IntAct) [PMID 14681455, 16638120, 30054468]; TRIM23 (CORUM) [PMID 15496142]; XRCC5 (CORUM) [PMID 12145306]; XRCC6 (CORUM) [PMID 12145306].